Organism: Homo sapiens
Source: Harmonizome dataset GeneSigDB Published Gene Signatures
Set type: PubMedID
Association: gene-PubMedID associations by PubMedID of publication reporting gene signature
Measurement: association by data aggregation

Genes (18):
- CTSK (cathepsin K)
- ADAMTS1 (ADAM metallopeptidase with thrombospondin type 1 motif 1)
- THBS2 (thrombospondin 2)
- TGFBR3 (transforming growth factor beta receptor 3)
- FST (follistatin)
- IGFBP3 (insulin like growth factor binding protein 3)
- FMR1 (fragile X messenger ribonucleoprotein 1)
- IGFBP4 (insulin like growth factor binding protein 4)
- PTN (pleiotrophin)
- DLL1 (delta like canonical Notch ligand 1)
- PTX3 (pentraxin 3)
- THBS1 (thrombospondin 1)
- IL1R1 (interleukin 1 receptor type 1)
- FGF9 (fibroblast growth factor 9)
- CCL7 (C-C motif chemokine ligand 7)
- SHOX2 (SHOX homeobox 2)
- FGF7 (fibroblast growth factor 7)
- CRHBP (corticotropin releasing hormone binding protein)

Gene set: 15917480-table4
Study: PMID:15917480
Link: http://genesigdb.org/genesigdb/signaturedetail.jsp?signatureId=15917480-table4
